Organism: Homo sapiens
Source: Human Phenotype Ontology gene annotations

Genes with this phenotype in their diseases (1):
- NFIX (nuclear factor I X): Marshall-Smith syndrome (OMIM:602535)

Phenotype: Distal widening of metacarpals
Abnormal increase in width of the distal region of the metacarpal bones.
Identifier: HP:0006048
Synonyms: Wide outermost end of long bone
Parent terms: is a Abnormal metacarpal morphology
